Disease: Leigh Syndrome due to Mitochondrial Complex III Deficiency
Species: Homo sapiens
Database: DisGeNET, curated associations
UMLS: C1850598
Class: Disease or Syndrome

Associated genes (36):
- BCS1L (BCS1 ubiquinol-cytochrome c reductase complex chaperone): score 0.40; CLINGEN; 6 papers
- COX10 (cytochrome c oxidase assembly factor heme A:farnesyltransferase COX10): score 0.30; CLINGEN; 7 papers
- COX15 (cytochrome c oxidase assembly factor COX15): score 0.30; CLINGEN; 6 papers
- NDUFA1 (NADH:ubiquinone oxidoreductase subunit A1): score 0.30; CLINGEN; 10 papers
- NDUFA2 (NADH:ubiquinone oxidoreductase subunit A2): score 0.30; CLINGEN; 9 papers
- NDUFA9 (NADH:ubiquinone oxidoreductase subunit A9): score 0.30; CLINGEN; 5 papers
- NDUFA10 (NADH:ubiquinone oxidoreductase subunit A10): score 0.30; CLINGEN; 5 papers
- NDUFS1 (NADH:ubiquinone oxidoreductase core subunit S1): score 0.30; CLINGEN; 12 papers
- NDUFS3 (NADH:ubiquinone oxidoreductase core subunit S3): score 0.30; CLINGEN; 10 papers
- NDUFV1 (NADH:ubiquinone oxidoreductase core subunit V1): score 0.30; CLINGEN; 10 papers
- NDUFS4 (NADH:ubiquinone oxidoreductase subunit S4): score 0.30; CLINGEN; 12 papers
- NDUFS8 (NADH:ubiquinone oxidoreductase core subunit S8): score 0.30; CLINGEN; 9 papers
- NDUFV2 (NADH:ubiquinone oxidoreductase core subunit V2): score 0.30; CLINGEN; 2 papers
- PDHA1 (pyruvate dehydrogenase E1 subunit alpha 1): score 0.30; CLINGEN; 8 papers
- SDHA (succinate dehydrogenase complex flavoprotein subunit A): score 0.30; CLINGEN; 8 papers
- SURF1 (SURF1 cytochrome c oxidase assembly factor): score 0.30; CLINGEN; 9 papers
- SUCLG1 (succinate-CoA ligase GDP/ADP-forming subunit alpha): score 0.30; CLINGEN; 9 papers
- SUCLA2 (succinate-CoA ligase ADP-forming subunit beta): score 0.30; CLINGEN; 13 papers
- SCO2 (synthesis of cytochrome C oxidase 2): score 0.30; CLINGEN; 7 papers
- LRPPRC (leucine rich pentatricopeptide repeat containing): score 0.30; CLINGEN; 8 papers
- FARS2 (phenylalanyl-tRNA synthetase 2, mitochondrial): score 0.30; CLINGEN; 7 papers
- ETHE1 (ETHE1 persulfide dioxygenase): score 0.30; CLINGEN; 10 papers
- UQCRQ (ubiquinol-cytochrome c reductase complex III subunit VII): score 0.30; CLINGEN; 2 papers
- TACO1 (translational activator of cytochrome c oxidase I): score 0.30; CLINGEN; 3 papers
- TTC19 (tetratricopeptide repeat domain 19): score 0.30; CLINGEN; 8 papers
- PTCD3 (pentatricopeptide repeat domain 3): score 0.30; CLINGEN; 3 papers
- FOXRED1 (FAD dependent oxidoreductase domain containing 1): score 0.30; CLINGEN; 6 papers
- IARS2 (isoleucyl-tRNA synthetase 2, mitochondrial): score 0.30; CLINGEN; 4 papers
- NDUFA12 (NADH:ubiquinone oxidoreductase subunit A12): score 0.30; CLINGEN; 3 papers
- NARS2 (asparaginyl-tRNA synthetase 2, mitochondrial): score 0.30; CLINGEN; 2 papers
- SLC19A3 (solute carrier family 19 member 3): score 0.30; CLINGEN; 10 papers
- GFM2 (GTP dependent ribosome recycling factor mitochondrial GFM2): score 0.30; CLINGEN; 4 papers
- GFM1 (G elongation factor mitochondrial 1): score 0.30; CLINGEN; 6 papers
- NDUFS7 (NADH:ubiquinone oxidoreductase core subunit S7): score 0.30; CLINGEN; 7 papers
- PET100 (PET100 cytochrome c oxidase chaperone): score 0.30; CLINGEN; 4 papers
- PET117 (PET117 cytochrome c oxidase chaperone): score 0.30; CLINGEN; 3 papers
